Macrophages, Lung
Homo sapiens, singleCellBase

Subtypes: Interstitial marcophages; C1Q-macrophages; CCR7, NOS2, CD40; MARCO, CXCL5, SCG5, SULT1C2, MSR1, CTSK, PTGDS, COLEC12, GPC4, PCOLCE2, CHIT1, KAL1, CLEC5A, ME1, DSE2B, CCL7, FN1, CD163, GM2A, SCARB2, BCAT1, RAI14, COL8A2, APOE, CHI3L1, ATG7, CD84, FDX1, MS4A4A, SGMS1, EMP1, CYBB, CD68; Monocyte-derive
Papers: Distinct developmental pathways from blood monocytes generate Human lung macrophage diversity | Dissecting intratumoral myeloid cell plasticity by single cell RNA-seq | Proliferating SPP1/MERTK-expressing macrophages in idiopathic pulmonary fibrosis | Single-cell analysis reveals fibroblast heterogeneity and myofibroblasts in systemic sclerosis-associated interstitial lung disease | scRNA-seq assessment of the Human lung, spleen, and esophagus tissue stability after cold preservation
Tissue: Lung

Markers, PMID 33382972 (5):
- CCL4 (C-C motif chemokine ligand 4)
- CXCL10 (C-X-C motif chemokine ligand 10)
- CXCL11 (C-X-C motif chemokine ligand 11)
- ISG15 (ISG15 ubiquitin like modifier)
- ISG20 (interferon stimulated exonuclease gene 20)

Markers, PMID 33382972 (6):
- C1QC (complement C1q C chain)
- FCRGR3A
- C1QA (complement C1q A chain)
- C1QB (complement C1q B chain)
- FTL (ferritin light chain)
- IFI27 (interferon alpha inducible protein 27)

Markers, PMID 31033233 (1):
- XK (X-linked Kx blood group antigen, Kell and VPS13A binding protein)

Markers, PMID 31221805 (2):
CD68, CD163

Markers, PMID 31405848 (1):
AIF1

Markers, PMID 31405848 (1):
- AIF1 (allograft inflammatory factor 1)

Markers, PMID 31892341 (3):
- CD5L (CD5 molecule like)
- APOE (apolipoprotein E)
- MARCO (macrophage receptor with collagenous structure)

Markers, PMID 32042191 (21):
- CCR1 (C-C motif chemokine receptor 1)
- CD163 (CD163 molecule)
- CD33 (CD33 molecule)
- CYBB (cytochrome b-245 beta chain)
- FCGR1A (Fc gamma receptor Ia)
- FCGR1BP (Fc gamma receptor Ib, pseudogene)
- FCGR2A (Fc gamma receptor IIa)
- FCGR3A (Fc gamma receptor IIIa)
- HLA-DOA (major histocompatibility complex, class II, DO alpha)
- HLA-DQA1 (major histocompatibility complex, class II, DQ alpha 1)
- HLA-DQA2 (major histocompatibility complex, class II, DQ alpha 2)
- HLA-DQB1 (major histocompatibility complex, class II, DQ beta 1)
- ISG15 (ISG15 ubiquitin like modifier)
- ITGAX (integrin subunit alpha X)
- LAMP2 (lysosome associated membrane protein 2)
- LGALS3 (galectin 3)
- MRC1 (mannose receptor C-type 1)
- PECAM1 (platelet and endothelial cell adhesion molecule 1)
- PILRA (paired immunoglobin like type 2 receptor alpha)
- TFRC (transferrin receptor)
- VIM (vimentin)

Markers, PMID 32398875 (1):
- CD68 (CD68 molecule)

Markers, PMID 32398875 (1):
- CD68 (CD68 molecule)

Markers, PMID 32398875 (1):
CD68

Markers, PMID 32398875 (1):
- CD68 (CD68 molecule)

Markers, PMID 31033233 (1):
- XK (X-linked Kx blood group antigen, Kell and VPS13A binding protein)

Markers, PMID 32479746 (1):
- SPP1 (secreted phosphoprotein 1)

Markers, PMID 29988129 (4):
SLC40A1, F13A1, HMOX1, FOLR2

Markers, PMID 29988129 (5):
EEF1A1, C1QC, RBP4, HLA-DQA2, ALDH2

Markers, PMID 29988129 (9):
- APOBEC3A (apolipoprotein B mRNA editing enzyme catalytic subunit 3A)
- CALHM6 (calcium homeostasis modulator family member 6)
- CCL8 (C-C motif chemokine ligand 8)
- COXFA4L3 (cytochrome c oxidase associated subunit FA4L3)
- IFIT1 (interferon induced protein with tetratricopeptide repeats 1)
- IFIT2 (interferon induced protein with tetratricopeptide repeats 2)
- IFIT3 (interferon induced protein with tetratricopeptide repeats 3)
- ISG15 (ISG15 ubiquitin like modifier)
- RSAD2 (radical S-adenosyl methionine domain containing 2)

Markers, PMID 29988129 (2):
- FABP4 (fatty acid binding protein 4)
- MCEMP1 (mast cell expressed membrane protein 1)

Markers, PMID 29988129 (1):
CRIP1

Markers, PMID 32651166 (1):
DAB2

Markers, PMID 32671793 (6):
MRC1, CD68, TREM2, APOC1, FCGR3A, APOE

Markers, PMID 32479746 (1):
FABP4

Markers, PMID 33382972 (5):
ALOX5AP, APOC1, APOE, GPNMB, INHBA
